Organism: Homo sapiens
Source: Enrichr library Elsevier Pathway Collection
Set type: genes taking part in a curated pathway
Resource: http://www.transgene.ru/disease-pathways/

Genes (17):
- CAMK2A (calcium/calmodulin dependent protein kinase II alpha)
- GNAI1 (G protein subunit alpha i1)
- GNAI2 (G protein subunit alpha i2)
- GNAI3 (G protein subunit alpha i3)
- GNAO1 (G protein subunit alpha o1)
- HTR1A (5-hydroxytryptamine receptor 1A)
- HTR1B (5-hydroxytryptamine receptor 1B)
- HTR1D (5-hydroxytryptamine receptor 1D)
- HTR1E (5-hydroxytryptamine receptor 1E)
- HTR1F (5-hydroxytryptamine receptor 1F)
- ITPR1 (inositol 1,4,5-trisphosphate receptor type 1)
- MYL9 (myosin light chain 9)
- MYLK (myosin light chain kinase)
- NOS3 (nitric oxide synthase 3)
- RASGRF1 (Ras protein specific guanine nucleotide releasing factor 1)
- RHOA (ras homolog family member A)
- ROCK1 (Rho associated coiled-coil containing protein kinase 1)

Gene list: HTR1 -> Vascular Motility
